# decreased RNA level during cellular response to osmotic stress

Organism: Schizosaccharomyces pombe
Source: PomBase single-locus phenotype annotations

A cell phenotype observed in the vegetative growth phase of the life cycle in which the amount of RNA measured in a cell during a cellular response to osmotic stress is lower than normal. Total RNA or a specific RNA may be affected.

Genes whose perturbation gives this phenotype (2):
- pyp2 (protein tyrosine phosphatase Pyp2): pyp2delta (deletion, transcript expression level) PMID:8649397
- sty1 (mitogen-activated protein kinase Sty1): spc1-M13 (unknown, Not assayed or wild type, transcript expression level) PMID:8649397

Identifier: FYPO:0002286
Synonyms: decreased RNA level during cellular response to osmotic stress during vegetative growth; decreased transcript level during cellular response to osmotic stress; reduced RNA level during cellular response to osmotic stress
Parent terms: is a decreased RNA level during vegetative growth; is a altered RNA level during cellular response to osmotic stress
